berberine
Homo sapiens, Harmonizome dataset GeneRIF Biological Term Annotations

Set type: biological term
Association: gene-biological term associations from literature-supported statements describing functions of genes
Measurement: association by literature curation

Genes (33):
- ABCA1 (ATP binding cassette subfamily A member 1)
- ABCG2 (ATP binding cassette subfamily G member 2 (JR blood group))
- CCL2 (C-C motif chemokine ligand 2)
- CHUK (component of inhibitor of nuclear factor kappa B kinase complex)
- CXCL8 (C-X-C motif chemokine ligand 8)
- CYP2D6 (cytochrome P450 family 2 subfamily D member 6 (gene/pseudogene))
- DAXX (death domain associated protein)
- DHFR (dihydrofolate reductase)
- EZR (ezrin)
- FOXO3 (forkhead box O3)
- HIF1A (hypoxia inducible factor 1 subunit alpha)
- HNF1A (HNF1 homeobox A)
- IL1B (interleukin 1 beta)
- IL6 (interleukin 6)
- KDR (kinase insert domain receptor)
- LDLR (low density lipoprotein receptor)
- MIR21 (microRNA 21)
- MMP1 (matrix metallopeptidase 1)
- MMP2 (matrix metallopeptidase 2)
- MMP9 (matrix metallopeptidase 9)
- NFKB1 (nuclear factor kappa B subunit 1)
- NFKBIA (NFKB inhibitor alpha)
- NR1H3 (nuclear receptor subfamily 1 group H member 3)
- PCSK9 (proprotein convertase subtilisin/kexin type 9)
- PDCD4 (programmed cell death 4)
- SAT1 (spermidine/spermine N1-acetyltransferase 1)
- SIRT1 (sirtuin 1)
- TGFB1 (transforming growth factor beta 1)
- TNF (tumor necrosis factor)
- TP53 (tumor protein p53)
- TYMS (thymidylate synthetase)
- VCAM1 (vascular cell adhesion molecule 1)
- VEGFA (vascular endothelial growth factor A)
